Organism: Homo sapiens
Source: DSigDB
Evidence: approved drug, PubChem bioassay activity

Targets (3):
- CACNA1H (calcium voltage-gated channel subunit alpha1 H)
- CACNA1I (calcium voltage-gated channel subunit alpha1 I)
- CACNA1G (calcium voltage-gated channel subunit alpha1 G)

Compound: PARAMETHADIONE
